Disease: spermatogenic failure 98
Species: Mus musculus
Database: Alliance of Genome Resources disease annotations
Description: A spermatogenic failure characterized by male infertility due to multiple morphologic abnormalities of the flagella or nonobstructive azoospermia that has material basis in homozygous or compound heterozygous mutation in the CFAP54 gene on chromosome 12q23.
Identifier: DOID:0070727
Synonyms: SPGF98
Parent terms: is a autosomal recessive disease; is a spermatogenic failure
Evidence codes: IEA electronic annotation

Associated genes (1):
- Cfap54 (cilia and flagella associated protein 54): implicated via orthology, IEA based on CFAP54 (Hsa)
